Gene set: TG(18:3(6Z,9Z,12Z)/24:1(15Z)/18:3(6Z,9Z,12Z))
Species: Homo sapiens
Database: Harmonizome dataset HMDB Metabolites of Enzymes
Link: http://www.hmdb.ca/metabolites/HMDB53041
Set type: metabolite
Association: protein-metabolite associations by manual literature curation
Measurement: association by literature curation

Genes (34):
LIPG, CPT2, CEL, MTTP, PNLIP, LIPE, DGAT1, APOA5, LIPF, PNLIPRP1, DGAT2, APOA4, PNLIPRP2, CES1, MOGAT3, CPT1A, PNPLA3, MOGAT2, LPL, CPT1B, APOA1, SLC27A1, APOE, MGLL, LIPA,
PNPLA4, CD36, APOB, LIPC, PLB1, MOGAT1, P4HB, APOC3, CETP
